Disease: basal cell carcinoma
Species: Homo sapiens
Database: Rat Genome Database disease ontology annotations
Description: A skin carcinoma affecting basal cells.
Identifier: DOID:2513
Synonyms: Basal Cell Cancer; basal cell cancers; basal cell carcinoma of skin; basal cell carcinomas; basal cell epithelioma; Basal Cell Epitheliomas
Parent terms: is a skin carcinoma; is a Basal Cell Neoplasms
Child terms with annotated genes: basaloid squamous cell carcinoma (1); Multiple Basal Cell Carcinoma (14)
Evidence codes: EXP inferred from experiment; IAGP association of genotype and phenotype; IDA direct assay; IEP expression pattern; ISO sequence orthology; ISS sequence or structural similarity

Genes annotated directly (159):
- ABI3BP: EXP from CTD PMID:36428691
- ACAA2: EXP from CTD PMID:36428691
- ACADL: EXP from CTD PMID:36428691
- ADAM23: EXP from CTD PMID:36428691
- ALCAM: EXP from CTD PMID:36428691
- ALYREF: EXP from CTD PMID:36428691
- ARID5B: EXP from CTD PMID:36428691
- ARPC1B: EXP from CTD PMID:36428691
- ASIP: EXP from CTD PMID:18488027
- ATF2: EXP from CTD PMID:36428691
- ATP5PB: EXP from CTD PMID:36428691
- BAP1: EXP from CTD PMID:26719535; IAGP PMID:25080371
- BASP1: EXP from CTD PMID:36428691
- BNC2: EXP from CTD PMID:36428691
- C1QA: EXP from CTD PMID:36428691
- C1QTNF1: EXP from CTD PMID:36428691
- CAV1: EXP from CTD PMID:36428691
- CCDC152: EXP from CTD PMID:36428691
- CHCHD7: EXP from CTD PMID:36428691
- CHD3: EXP from CTD PMID:36428691
- CHEK2: IAGP from ClinVar PMID:10617473
- CHGA: EXP from CTD PMID:36428691
- CLPTM1L: EXP from CTD PMID:19151717
- COA3: EXP from CTD PMID:36428691
- COA7: EXP from CTD PMID:36428691
- CREB5: EXP from CTD PMID:36428691
- CRNKL1: IAGP PMID:23774526
- CSPG4: EXP from CTD PMID:36428691
- CTCF: IAGP PMID:27974201
- CTLA4: susceptibility, IAGP PMID:19622768
- DCLRE1A: EXP from CTD PMID:36428691
- DCP1B: EXP from CTD PMID:36428691
- DHX15: EXP from CTD PMID:36428691
- DIO2: EXP from CTD PMID:36428691
- DSC2: EXP from CTD PMID:36428691
- DUSP10: EXP from CTD PMID:36428691
- EDN1: EXP from CTD PMID:36428691
- ELK3: EXP from CTD PMID:36428691
- ERBB2: EXP from CTD PMID:26950094
- FAABTP: EXP from CTD PMID:36428691
- FAM234A: EXP from CTD PMID:36428691
- FARP1: EXP from CTD PMID:36428691
- FBN3: EXP from CTD PMID:36428691
- FBXW7 (F-box and WD repeat domain containing 7): EXP from CTD PMID:26950094
- FMO2: EXP from CTD PMID:36428691
- FNBP1L: EXP from CTD PMID:36428691
- FSCN1: EXP from CTD PMID:36428691
- GALNT15: EXP from CTD PMID:36428691
- GJB6: EXP from CTD PMID:36428691
- GLI2: EXP from CTD PMID:10700170
- GPX8: EXP from CTD PMID:36428691
- GRM5: EXP from CTD PMID:36428691
- GTF2I: EXP from CTD PMID:36428691
- HHIP: ISO PMID:15024045 | treatment, ISO PMID:15024045
- HMGN1P38 (high mobility group nucleosome binding domain 1 pseudogene 38): EXP from CTD PMID:36428691
- IFT88: EXP from CTD PMID:36428691
- IGF2BP1: EXP from CTD PMID:36428691
- IGF2BP2: EXP from CTD PMID:36428691
- IL6: EXP from CTD PMID:22108589
- INPP4A: EXP from CTD PMID:36428691
- IRS4: EXP from CTD PMID:36428691
- IRX1 (iroquois homeobox 1): EXP from CTD PMID:36428691
- JUN: EXP from CTD PMID:36428691
- KRT17: EXP from CTD PMID:20871598
- KRT5: EXP from CTD PMID:19578363
- LATS1: EXP from CTD PMID:26950094
- LEF1: EXP from CTD PMID:36428691
- LGR5: EXP from CTD PMID:36428691
- LITAF: EXP from CTD PMID:36428691
- LMAN1: EXP from CTD PMID:36428691
- LOC100507346: IAGP from ClinVar PMID:16301862; IAGP from ClinVar PMID:25741868
- LPL: EXP from CTD PMID:36428691
- LRIG3: EXP from CTD PMID:36428691
- LRRCC1 (leucine rich repeat and coiled-coil centrosomal protein 1): EXP from CTD PMID:36428691
- LTBP1: EXP from CTD PMID:36428691
- MARCKSL1: EXP from CTD PMID:36428691
- MC1R: EXP from CTD PMID:18539553
- MEX3A: EXP from CTD PMID:36428691
- MGAT5: EXP from CTD PMID:36428691
- MMP11: EXP from CTD PMID:36428691
- MPPED1: EXP from CTD PMID:36428691
- MT-TS1: EXP from CTD PMID:36428691
- MYCN: EXP from CTD PMID:26950094
- MYH9: EXP from CTD PMID:36428691
- NBAT1: EXP from CTD PMID:36428691
- NNMT (nicotinamide N-methyltransferase): EXP from CTD PMID:36428691
- NODAL: IAGP from ClinVar PMID:25741868
- NUDCD1: EXP from CTD PMID:36428691
- NXN: EXP from CTD PMID:36428691
- OCA2: susceptibility, IAGP PMID:19384953; IAGP PMID:21270109
- OGG1: IEP PMID:22436579
- OSCP1: EXP from CTD PMID:36428691
- PALM: EXP from CTD PMID:36428691
- PAX6: IAGP from ClinVar
- PELI2: EXP from CTD PMID:36428691
- PIK3CA: EXP from CTD PMID:26950094
- PLAG1: EXP from CTD PMID:36428691
- PNMA1: EXP from CTD PMID:36428691
- POLH: IAGP from ClinVar
- PPP6C: EXP from CTD PMID:26950094
- PROCR: EXP from CTD PMID:36428691
- PTCH1: EXP from CTD PMID:18854826; IAGP from ClinVar; IAGP from OMIM; 8 more | disease progression, IEP PMID:10504535
- PTCH2: EXP from CTD PMID:36428691; IAGP from ClinVar; IAGP from OMIM; 3 more
- PTPN14: EXP from CTD PMID:26950094
- PYCR2: EXP from CTD PMID:36428691
- RAB28 (RAB28, member RAS oncogene family): EXP from CTD PMID:36428691
- RAC3 (Rac family small GTPase 3): EXP from CTD PMID:36428691
- RASA1: EXP from CTD; IAGP from OMIM; IAGP from ClinVar PMID:22200646; 3 more
- RB1: EXP from CTD PMID:26950094
- RBP1: EXP from CTD PMID:36428691
- RGCC: EXP from CTD PMID:36428691
- RN7SL776P: EXP from CTD PMID:36428691
- ROCK1: EXP from CTD PMID:36428691
- RPE65: IEP PMID:16181461
- RUNX1T1: EXP from CTD PMID:36428691
- SCAMP5: EXP from CTD PMID:36428691
- SETBP1: EXP from CTD PMID:36428691
- SH3BP4: EXP from CTD PMID:36428691
- SHH: IDA PMID:23284750
- SHOX2: EXP from CTD PMID:36428691
- SLC38A12: EXP from CTD PMID:36428691
- SLC45A2: EXP from CTD PMID:19578363
- SLC7A2: EXP from CTD PMID:36428691
- SLC9D1: EXP from CTD PMID:36428691
- SLCO2A1: EXP from CTD PMID:36428691
- SMO (smoothened, frizzled class receptor): EXP from CTD PMID:26950094; IAGP from ClinVar; IAGP from OMIM; 3 more | disease progression, IEP PMID:10504535
- SNORA75: EXP from CTD PMID:36428691
- SOBP: EXP from CTD PMID:36428691
- SOX18: EXP from CTD PMID:36428691
- SOX4: EXP from CTD PMID:36428691
- SPON2: EXP from CTD PMID:36428691
- SRGAP1: EXP from CTD PMID:36428691
- SSR3: EXP from CTD PMID:36428691
- STMN1: EXP from CTD PMID:36428691
- SUFU: EXP from CTD PMID:26950094
- SYNJ1: EXP from CTD PMID:36428691
- TBX1: EXP from CTD PMID:36428691
- TERT: EXP from CTD PMID:19151717
- TGFB2: EXP from CTD PMID:36428691
- TGS1: EXP from CTD PMID:36428691
- TM4SF1: EXP from CTD PMID:36428691
- TMEM170A: EXP from CTD PMID:36428691
- TMEM176B: EXP from CTD PMID:36428691
- TMEM217: EXP from CTD PMID:36428691
- TP53: EXP from CTD PMID:11511317; IAGP from OMIM; IAGP from ClinVar PMID:10411893; 9 more
- TRIL: EXP from CTD PMID:36428691
- TUBA1A (tubulin alpha 1a): EXP from CTD PMID:36428691
- TYR: EXP from CTD PMID:18488027
- UBAC2: EXP from CTD PMID:36428691
- UST: EXP from CTD PMID:36428691
- VASH2: EXP from CTD PMID:36428691
- VCAN: EXP from CTD PMID:36428691
- VDR: IAGP PMID:22213323; IEP PMID:15077124
- VPS37D: EXP from CTD PMID:36428691
- WHR1: EXP from CTD PMID:26950094
- XPA: EXP from CTD PMID:17687452; IAGP from ClinVar
- XRCC3: EXP from CTD PMID:16501254
- XRCC5: IEP PMID:16497868
- XRCC6: IEP PMID:16497868

Shown not to apply (1):
- OGG1 : no association, IAGP PMID:15466987

Further genes annotated to more specific terms (7):
LOC130004614, GLI1, LOC130002133, PTH, WBP1L, LOC130002131, LOC130002132
